Organism: Macaca mulatta
Source: Gene Ontology annotations
Aspect: biological process
Evidence codes: IEA electronic annotation

Genes annotated directly (2):
- ACO1 (aconitase 1): involved in, IEA
- SNCA (synuclein alpha): involved in, IEA

GO term: response to iron(II) ion
Any process that results in a change in state or activity of a cell or an organism (in terms of movement, secretion, enzyme production, gene expression, etc.) as a result of an iron(II) ion stimulus.
Identifier: GO:0010040
Synonyms: response to iron(II)
Parent terms: is a response to iron ion
